Compounds and their targets, Probes & Drugs
Organism: Homo sapiens
Each line gives the genes, then the name.

AGTR1 -> PD133254
AGTR1 (agonist, antagonist; biochemical pActivity 7.72; cellular pActivity 7.77; drug target) -> TRV-120027
AGTR1 (agonist; biochemical pActivity 7.89) -> L-163,101
AGTR1 (agonist; biochemical pActivity 8.48); AGTR2 (agonist; biochemical pActivity 9.28); AGTR1B (partial agonist; biochemical pActivity 9.54) -> angiotensin A
AGTR1 (agonist; biochemical pActivity 8.7); AGTR1B (biochemical pActivity 9.0) -> ZOLASARTAN
AGTR1 (antagonist; biochemical pActivity 8.07) -> N,N`-bis-alkyl butylimmidazole 12b
AGTR1 (antagonist; biochemical pActivity 8.16) -> PD051428
AGTR1 (antagonist; biochemical pActivity 8.1; drug target) -> AZILSARTAN
AGTR1 (antagonist; biochemical pActivity 8.23) -> LY301875
AGTR1 (antagonist; biochemical pActivity 8.28) -> LY303336
AGTR1 (antagonist; biochemical pActivity 8.35; drug target) -> FIMASARTAN
AGTR1 (antagonist; biochemical pActivity 8.44); AGTR1B (biochemical pActivity 8.57); AGTR2 (biochemical pActivity 9.62) -> E-3174
AGTR1 (antagonist; biochemical pActivity 9.05); AGTR1B (biochemical pActivity 8.85) -> MILFASARTAN
AGTR1 (antagonist; biochemical pActivity 9.25; drug target); AMPC (biochemical pActivity 4.35); AGTR2 (biochemical pActivity 4.27) -> OLMESARTAN
AGTR1 (biased agonist; biochemical pActivity 7.16) -> TRV023
AGTR1 (biased agonist; biochemical pActivity 8.29; cellular pActivity 7.12) -> TRV026
AGTR1 (biochemical pActivity 10.0); AGTR2 (biochemical pActivity 5.35) -> L-159093
AGTR1 (biochemical pActivity 10.1); AGTR1B (antagonist; biochemical pActivity 9.12); AGTR2 (biochemical pActivity 10.4) -> A-81988
AGTR1 (biochemical pActivity 5.0); AGTR2 (agonist; biochemical pActivity 7.1; cellular pActivity 8.38) -> Buloxibutid
AGTR1 (biochemical pActivity 5.07) -> PD181630
AGTR1 (biochemical pActivity 5.26); AGTR1B (biochemical pActivity 5.26); AGTR2 (biochemical pActivity 5.8) -> EXP-6155
AGTR1 (biochemical pActivity 5.41); RORC (biochemical pActivity 4.75); FTL (biochemical pActivity 4.55) -> PD227421
AGTR1 (biochemical pActivity 5.44); GHRHR (cellular pActivity 7.22); GHSR (agonist, allosteric modulator; biochemical pActivity 7.33; cellular pActivity 7.22) -> L-692429
AGTR1 (biochemical pActivity 5.46) -> NO-Losartan A
AGTR1 (biochemical pActivity 5.75); AGTR2 (biochemical pActivity 5.75) -> PD218033
AGTR1 (biochemical pActivity 5.96) -> PD-126055
AGTR1 (biochemical pActivity 6.1); AGTR1B (biochemical pActivity 6.1) -> BMS-180560
AGTR1 (biochemical pActivity 6.11); AGTR1B (biochemical pActivity 6.11) -> ICX5608972
AGTR1 (biochemical pActivity 6.24); AGTR1B (biochemical pActivity 6.24); AGTR2 (biochemical pActivity 7.18) -> PD070311
AGTR1 (biochemical pActivity 6.26) -> CV-11194
AGTR1 (biochemical pActivity 6.52) -> VALSARTAN
AGTR1 (biochemical pActivity 6.88); AGTR1B (biochemical pActivity 6.88); AGTR2 (biochemical pActivity 7.2) -> EXP-6803
AGTR1 (biochemical pActivity 7.02); AGTR2 (biochemical pActivity 7.02) -> PD120498
AGTR1 (biochemical pActivity 7.18) -> Candesartan methyl ester
AGTR1 (biochemical pActivity 7.22) -> Valsartan methyl ester
AGTR1 (biochemical pActivity 7.36; cellular pActivity 7.36) -> PD133246
AGTR1 (biochemical pActivity 7.5) -> CL-332877
AGTR1 (biochemical pActivity 7.52); AGTR2 (biochemical pActivity 7.9) -> ICI-D8731
AGTR1 (biochemical pActivity 7.6); AGTR2 (biochemical pActivity 9.0) -> RWJ-46458
AGTR1 (biochemical pActivity 7.7); AGTR2 (biochemical pActivity 6.14) -> BIBS 222
